microRNA set: mucus secretion (GO:0070254)
Species: Mus musculus
Database: miEAA, GO Annotations indirect mature

microRNAs (17):
mmu-miR-5101, mmu-miR-741-3p, mmu-miR-712-5p, mmu-miR-3098-3p, mmu-miR-223-3p, mmu-miR-335-3p, mmu-miR-145a-5p, mmu-miR-143-3p, mmu-miR-362-3p, mmu-miR-1904, mmu-miR-149-5p, mmu-miR-544-3p, mmu-miR-3105-5p, mmu-miR-340-5p, mmu-miR-155-5p, mmu-miR-425-5p, mmu-miR-329-3p
